APTX (Homo sapiens): relations recorded in MSigDB transcription factor motif sets

APTX has its expression controlled by ELK1; FOXO4; GATA1; GATA3; NF1.